Organism: Homo sapiens
Source: Harmonizome dataset COMPARTMENTS Curated Protein Localization Evidence Scores
Set type: cellular component
Association: protein-cellular component associations by integrating evidence from manual literature curation
Measurement: association by literature curation

Genes (7):
PIGP, PIGC, PIGH, PIGY, DPM2, PIGA, PIGQ

Set: glycosylphosphatidylinositol-n-acetylglucosaminyltransferase (gpi-gnt) complex
An enzyme complex that catalyzes the transfer of GlcNAc from UDP-GlcNAc to an acceptor phosphatidylinositol, the first step in the production of GPI anchors for cell surface proteins. The complex contains PIG-A, PIG-C, PIG-H, PIG-Q, PIG-P, and DPM2 in human, and Eri1p, Gpi1p, Gpi2p, Gpi15p, Gpi19p, and Spt14p in budding yeast. (Gene Ontology, GO_0000506)
